Organism: Saccharomyces cerevisiae S288C
Source: Gene Ontology annotations
Aspect: molecular function
Evidence codes: IBA biological aspect of ancestor; IDA direct assay; IEA electronic annotation; IMP mutant phenotype

Genes annotated directly (3):
- MNL1 (alpha-1,2-mannosidase MNL1): enables, IMP PMID:19124653; IDA PMID:21700223; IDA PMID:27053108; IEA
- MNL2 (putative mannosidase MNL2): enables, IEA; IBA
- MNS1: enables, IDA PMID:12090241; IMP PMID:1714453; IMP PMID:8439291; IDA PMID:8910350; 2 more

Complexes and other annotated entities (1):
- HTM1-PDI1 exomannosidase complex: enables, IDA PMID:21700223

GO term: mannosyl-oligosaccharide 1,2-alpha-mannosidase activity
Catalysis of the hydrolysis of the terminal (1->2)-linked alpha-D-mannose residues in an oligo-mannose oligosaccharide.
Identifier: GO:0004571
Parent terms: is a mannosyl-oligosaccharide mannosidase activity
